Compound: SCH 336
Species: Homo sapiens
Database: Probes & Drugs

Targets (5):
- CNR1 (cannabinoid receptor 1): inverse agonist; biochemical pActivity 6.37
- CNR2 (cannabinoid receptor 2): inverse agonist; biochemical pActivity 9.07
- DRD3 (dopamine receptor D3): biochemical pActivity 6.25
- DRD4 (dopamine receptor D4): biochemical pActivity 5.93
- HTR6 (5-hydroxytryptamine receptor 6): biochemical pActivity 6.55
